APRG1 (Homo sapiens): relations recorded in curated interaction databases

APRG1 interacts with CKAP4 (IntAct/BioGRID) [PMID 30021884].